# ILsoVR(WBbt:0004501)

Organism: Caenorhabditis elegans
Source: WormEnrichr library Anatomic Associations WormBase 2018
Set type: genes associated with an anatomical structure

Genes (10):
- dpy-31 (Zinc metalloproteinase dpy-31)
- ets-4 (Transcription factor ets-4)
- inx-12 (Innexin-12)
- inx-13 (Innexin)
- inx-8 (Innexin-8)
- itx-1 (InTestinal NeureXin-like)
- lev-8 (AcetylCholine Receptor)
- pnc-1 (nicotinamidase)
- ptr-10 (SSD domain-containing protein)
- wrt-6 (Warthog protein 6 N-product)
